Organism: Drosophila melanogaster
Source: Gene Ontology annotations
Aspect: biological process
Evidence codes: IEA electronic annotation; IMP mutant phenotype

Genes annotated directly (5):
- Chi (Chip): involved in, IMP PMID:9334334
- gsb (gooseberry): involved in, IEA
- gsb-n (gooseberry-neuro): involved in, IEA
- hop (hopscotch): involved in, IMP PMID:8314084
- prd (paired): involved in, IEA

Further genes annotated to more specific terms (44):
eve, wg, sob, fz, SoxN, AGO1, sgl, Egfr, dlp, lilli, odd, disp, stan, bcd, fu, lgs, sgg, rdx, ci, frc, Apc2, sfl, pan, Cow, Apc,
smo, run, wls, dally, en, Dcr-1, ftz, fz2, Axn, kn, pygo, arm, nkd, rasp, hh, AGO2, hry, dsh, arr

GO term: periodic partitioning
The regionalization process that divides the spatial regions of an embryo into serially repeated regions.
Identifier: GO:0007365
Parent terms: is a regionalization; part of blastoderm segmentation
Child terms with annotated genes: periodic partitioning by pair rule gene (8); segment polarity determination (39)
